# prostaglandin F synthase activity

Organism: Sus scrofa
Source: Gene Ontology annotations
Aspect: molecular function
Evidence codes: IBA biological aspect of ancestor; IDA direct assay; IEA electronic annotation

Catalysis of the reaction: NADP+ + prostaglandin F2alpha = H+ + NADPH + prostaglandin D2.

Genes annotated directly (1):
- PRXL2B (peroxiredoxin like 2B): enables, IDA PMID:18006499; IBA; IEA

Identifier: GO:0047017
Parent terms: is a oxidoreductase activity, acting on the CH-OH group of donors, NAD or NADP as acceptor
